microRNA set: response to nicotine (GO:0035094)
Species: Mus musculus
Database: miEAA, GO Annotations indirect mature

microRNAs (124):
mmu-miR-669c-3p, mmu-miR-5125, mmu-miR-122-5p, mmu-miR-150-5p, mmu-miR-497a-5p, mmu-miR-1981-5p, mmu-miR-448-3p, mmu-miR-130b-3p, mmu-miR-3110-5p, mmu-miR-145a-5p, mmu-miR-503-5p, mmu-miR-467g, mmu-miR-669m-5p, mmu-miR-141-3p, mmu-miR-128-3p, mmu-miR-3105-3p, mmu-miR-669i, mmu-miR-27a-5p, mmu-miR-466o-3p, mmu-miR-466a-5p, mmu-miR-466p-5p, mmu-miR-6996-5p, mmu-miR-344-3p, mmu-miR-155-5p, mmu-miR-669m-3p,
mmu-miR-1187, mmu-miR-181a-5p, mmu-miR-200a-3p, mmu-miR-3470b, mmu-miR-429-3p, mmu-miR-466f-3p, mmu-miR-615-5p, mmu-miR-466n-3p, mmu-miR-344c-3p, mmu-miR-1927, mmu-miR-466i-3p, mmu-miR-378a-3p, mmu-miR-7b-5p, mmu-miR-710, mmu-miR-466e-3p, mmu-miR-302a-3p, mmu-miR-19b-3p, mmu-let-7a-5p, mmu-miR-105, mmu-let-7b-5p, mmu-miR-291a-3p, mmu-miR-204-5p, mmu-miR-5627-3p, mmu-miR-466n-5p, mmu-miR-3572-3p,
mmu-miR-449a-5p, mmu-miR-509-5p, mmu-miR-3062-5p, mmu-miR-466d-5p, mmu-miR-3076-5p, mmu-miR-466m-5p, mmu-miR-3098-3p, mmu-miR-466q, mmu-miR-486b-3p, mmu-miR-511-3p, mmu-miR-466a-3p, mmu-miR-9-5p, mmu-miR-411-5p, mmu-miR-297b-3p, mmu-miR-329-3p, mmu-miR-201-5p, mmu-miR-1904, mmu-miR-34a-5p, mmu-miR-466j, mmu-miR-324-3p, mmu-miR-30e-5p, mmu-miR-712-5p, mmu-miR-1971, mmu-miR-669f-3p, mmu-miR-148a-3p,
mmu-miR-1960, mmu-miR-362-3p, mmu-miR-125b-2-3p, mmu-miR-301a-3p, mmu-miR-466i-5p, mmu-miR-466k, mmu-miR-3471, mmu-miR-125b-5p, mmu-miR-340-5p, mmu-miR-466e-5p, mmu-miR-125a-5p, mmu-miR-294-3p, mmu-miR-425-5p, mmu-miR-130a-3p, mmu-miR-467f, mmu-miR-152-3p, mmu-miR-326-5p, mmu-miR-136-5p, mmu-miR-684, mmu-miR-19a-3p, mmu-miR-486a-3p, mmu-miR-26a-5p, mmu-miR-15a-5p, mmu-miR-6953-5p, mmu-miR-302d-3p,
mmu-miR-346-3p, mmu-miR-210-3p, mmu-miR-16-5p, mmu-miR-295-3p, mmu-miR-301b-3p, mmu-miR-466d-3p, mmu-miR-672-3p, mmu-let-7e-5p, mmu-miR-880-5p, mmu-miR-6954-5p, mmu-miR-541-5p, mmu-miR-302b-3p, mmu-miR-24-3p, mmu-miR-195a-5p, mmu-miR-148b-3p, mmu-miR-466m-3p, mmu-miR-878-5p, mmu-miR-5127, mmu-miR-466l-5p, mmu-miR-669j, mmu-miR-3087-3p, mmu-miR-466h-5p, mmu-miR-1198-5p, mmu-miR-1958
